mmu-miR-5105
Mus musculus, Enrichr library TargetScan microRNA 2017

Set type: predicted targets of a microRNA
Resource: http://www.targetscan.org/

Genes (117):
A1cf, Abhd17c, Abhd8, Ache, Acvr2b, Akt2, Amd1, Ank1, Arhgap23, Arhgap39, Ark2c, Baiap2, Barx1, Bcl9l, Btbd7, C15ORF62, Camk2n2, Cbln1, Ccdc71l, Cdk5r2, Cebpb, Cerk, Chmp1a, Cnksr2, Cyb5b,
Cyria, Dexi, Dqx1, Egr4, Elac2, Enah, Espn, Faxc, Fbxl7, Fhip2b, Galnt9, Gipc2, H1f10, H2ax, Hdac4, Hes7, Hmx2, Hoxc13, Hoxc6, Hp1bp3, Hrk, Id1, Ier2, Inafm1, Ipo8,
Iqgap1, Kat14, Kctd13, Klf8, Lonrf2, Lrrc4b, Mafb, Map1b, Mapk9, Mgat4b, Mobp, Mtmr10, Ncoa1, Nfia, Nkx2-2, Nrarp, Nrip1, Osr1, P2rx7, Pax2, Peak1, Pnrc2, Podxl2, Pou3f1, Pou6f1,
Ppp1r14b, Prkaa2, Prkra, Ptprk, Rabl3, Raver2, Rbm14, Rigi, Rrp36, Samd14, Sec14l2, Sema6c, Serp2, Shox2, Slc30a9, Snrk, Snrnp48, Sox12, Spsb4, Stat2, Taf6l, Tbcel, Tfap2b, Tfap2c, Tm9sf3,
Trim67, Triobp, Tsga13, Tssk6, Unc13a, Wdr25, Wdr91, Xpr1, Yif1b, Zbtb34, Zbtb5, Zcchc14, Zfp28, Zfp407, Zfp526, ZNF576, Znrf1
